Organism: Saccharomyces cerevisiae S288C
Source: Gene Ontology annotations
Aspect: molecular function
Evidence codes: IDA direct assay; IEA electronic annotation

Genes annotated directly (2):
- SAM4: enables, IDA PMID:11013242; IEA
- MHT1: enables, IDA PMID:11013242; IEA

GO term: S-adenosylmethionine-homocysteine S-methyltransferase activity
Catalysis of the reaction: S-adenosyl-L-methionine + L-homocysteine = S-adenosyl-L-homocysteine + L-methionine.
Identifier: GO:0008898
Parent terms: is a S-methyltransferase activity; is a S-adenosylmethionine-dependent methyltransferase activity
